Gene class: Elevated expression in Spermatogenic cell types (cell type group) (part 2 of 6)
Species: Homo sapiens
Database: Human Protein Atlas

Genes, continued:
- CFAP99: (cell type enhanced, 45.7 nCPM)
- CGRRF1: (cell type enhanced, 221.8 nCPM)
- CHAC2: (cell type enhanced, 65.4 nCPM)
- CHAF1A: (cell type enhanced, 156.0 nCPM)
- CHCHD5: (cell type enhanced, 379.2 nCPM)
- CHCHD6: (cell type enhanced, 255.6 nCPM)
- CHCT1: (cell type enriched, 1117.4 nCPM)
- CHD5: (group enriched, 245.1 nCPM)
- CHEK1 (checkpoint kinase 1): (cell type enhanced, 87.2 nCPM)
- CHID1: (cell type enhanced, 722.5 nCPM)
- CHML (CHM like Rab escort protein): (cell type enhanced, 15.2 nCPM)
- CHMP1A: (cell type enhanced, 208.0 nCPM)
- CHPT1: (cell type enhanced, 1239.4 nCPM)
- CHRM4: (cell type enhanced, 10.0 nCPM)
- CHRNA5: (group enriched, 64.6 nCPM)
- CHRNB2: (cell type enhanced, 22.6 nCPM)
- CHRNB4: (group enriched, 177.4 nCPM)
- CHRNE: (cell type enhanced, 301.1 nCPM)
- CHST1: (cell type enhanced, 211.1 nCPM)
- CHST13: (cell type enriched, 290.9 nCPM)
- CHST8 (carbohydrate sulfotransferase 8): (cell type enhanced, 132.7 nCPM)
- CHURC1: (cell type enhanced, 160.6 nCPM)
- CIAPIN1: (cell type enhanced, 356.4 nCPM)
- CIB1: (cell type enhanced, 2494.8 nCPM)
- CIB2 (calcium and integrin binding family member 2): (cell type enriched, 501.2 nCPM)
- CIB3: (cell type enriched, 15.4 nCPM)
- CIB4: (group enriched, 197.8 nCPM)
- CIBAR1: (cell type enriched, 1493.3 nCPM)
- CILP2: (cell type enriched, 51.8 nCPM)
- CIMAP1A: (cell type enriched, 89.6 nCPM)
- CIMAP1B: (group enriched, 1271.3 nCPM)
- CIMAP1C: (cell type enriched, 117.6 nCPM)
- CIMAP1D: (cell type enriched, 2265.5 nCPM)
- CIMAP3: (group enriched, 642.0 nCPM)
- CIMIP2A: (cell type enriched, 2031.4 nCPM)
- CIMIP2C: (cell type enriched, 610.5 nCPM)
- CIMIP3: (cell type enriched, 1.9 nCPM)
- CIMIP4: (cell type enriched, 1058.5 nCPM)
- CIMIP6: (cell type enriched, 1278.6 nCPM)
- CIMIP7 (ciliary microtubule inner protein 7): (cell type enriched, 153.9 nCPM)
- CINP: (cell type enhanced, 192.3 nCPM)
- CIP2A: (cell type enhanced, 110.3 nCPM)
- CIRSR: (cell type enhanced, 560.4 nCPM)
- CISD1: (cell type enhanced, 479.0 nCPM)
- CKAP2: (cell type enhanced, 184.0 nCPM)
- CKAP2L: (cell type enhanced, 43.9 nCPM)
- CKLF: (cell type enhanced, 361.3 nCPM)
- CKLF-CMTM1: (group enriched, 14.2 nCPM)
- CKS2: (cell type enhanced, 1009.5 nCPM)
- CLBA1: (cell type enhanced, 47.9 nCPM)
- CLCN1: (group enriched, 203.0 nCPM)
- CLCNKA: (cell type enhanced, 394.7 nCPM)
- CLCNKB: (group enriched, 146.5 nCPM)
- CLDN12: (cell type enhanced, 92.7 nCPM)
- CLDN34: (group enriched, 11.3 nCPM)
- CLDND2 (claudin domain containing 2): (cell type enriched, 282.8 nCPM)
- CLEC20A: (cell type enhanced, 33.5 nCPM)
- CLEC3B: (cell type enhanced, 29.1 nCPM)
- CLGN: (cell type enhanced, 756.8 nCPM)
- CLIP3: (cell type enhanced, 38.2 nCPM)
- CLK4: (cell type enriched, 773.4 nCPM)
- CLP1 (cleavage factor polyribonucleotide kinase subunit 1): (cell type enhanced, 47.5 nCPM)
- CLPB: (cell type enriched, 9190.0 nCPM)
- CLPP: (cell type enhanced, 313.0 nCPM)
- CLPX: (cell type enhanced, 423.5 nCPM)
- CLRN2: (cell type enriched, 3.1 nCPM)
- CLSPN: (cell type enhanced, 583.4 nCPM)
- CLXN: (group enriched, 735.6 nCPM)
- CMC2: (cell type enhanced, 134.9 nCPM)
- CMTM1: (cell type enriched, 197.5 nCPM)
- CMTM2: (cell type enriched, 4321.6 nCPM)
- CNBD1: (group enriched, 383.7 nCPM)
- CNBD2: (cell type enriched, 353.2 nCPM)
- CNGA3: (cell type enhanced, 14.2 nCPM)
- CNGA4: (cell type enhanced, 22.1 nCPM)
- CNIH2: (cell type enhanced, 82.0 nCPM)
- CNN1: (cell type enhanced, 741.2 nCPM)
- CNNM1: (cell type enhanced, 182.1 nCPM)
- CNTD1 (cyclin N-terminal domain containing 1): (cell type enhanced, 181.0 nCPM)
- CNTNAP4 (contactin associated protein family member 4): (cell type enhanced, 8.4 nCPM)
- CNTRL: (cell type enhanced, 406.1 nCPM)
- COA8: (cell type enriched, 574.4 nCPM)
- COIL: (cell type enriched, 905.2 nCPM)
- COL6A5: (group enriched, 12.1 nCPM)
- COL9A3: (cell type enriched, 683.9 nCPM)
- COLGALT2: (cell type enhanced, 106.2 nCPM)
- COMMD3 (COMM domain containing 3): (cell type enriched, 290.1 nCPM)
- COMMD8: (cell type enhanced, 247.2 nCPM)
- COMP: (group enriched, 148.5 nCPM)
- COPRS: (cell type enhanced, 981.8 nCPM)
- COPS3 (COP9 signalosome subunit 3): (cell type enhanced, 359.6 nCPM)
- COPS4: (cell type enhanced, 272.2 nCPM)
- COPS5: (cell type enriched, 757.8 nCPM)
- COQ6: (group enriched, 219.4 nCPM)
- CORT: (cell type enhanced, 8.1 nCPM)
- COX10: (cell type enhanced, 181.4 nCPM)
- COX6B2: (cell type enriched, 65.2 nCPM)
- COX7A2: (cell type enhanced, 7450.6 nCPM)
- COX7B2: (cell type enriched, 1075.3 nCPM)
- COX8C: (cell type enriched, 865.5 nCPM)
- CPA5: (cell type enriched, 258.1 nCPM)
- CPAP: (cell type enhanced, 230.2 nCPM)
- CPEB3: (cell type enhanced, 710.3 nCPM)
- CPLX2: (cell type enhanced, 131.4 nCPM)
- CPN1: (group enriched, 15.6 nCPM)
- CPNE6: (cell type enhanced, 26.3 nCPM)
- CPNE7: (cell type enhanced, 34.7 nCPM)
- CPNE9: (group enriched, 99.9 nCPM)
- CPSF3: (cell type enriched, 366.5 nCPM)
- CPT1B: (cell type enhanced, 21.4 nCPM)
- CPT1C: (cell type enhanced, 57.8 nCPM)
- CPTP: (cell type enhanced, 286.3 nCPM)
- CPXCR1: (cell type enriched, 74.7 nCPM)
- CPXM2: (cell type enhanced, 562.8 nCPM)
- CRAT: (cell type enriched, 977.3 nCPM)
- CRBN: (cell type enhanced, 340.3 nCPM)
- CREB1: (cell type enhanced, 620.7 nCPM)
- CREB3: (cell type enriched, 692.4 nCPM)
- CREM: (cell type enhanced, 2296.4 nCPM)
- CRIP3: (cell type enhanced, 14.3 nCPM)
- CRIPTO (cripto, EGF-CFC family member): (cell type enhanced, 5.2 nCPM)
- CRISP2: (cell type enriched, 40585.2 nCPM)
- CRLS1: (cell type enhanced, 40.9 nCPM)
- CRYBA4 (crystallin beta A4): (cell type enhanced, 5.5 nCPM)
- CRYBB2 (crystallin beta B2): (cell type enhanced, 12.9 nCPM)
- CRYGB: (cell type enriched, 2.0 nCPM)
- CRYGC (crystallin gamma C): (cell type enriched, 3.6 nCPM)
- CRYGD: (cell type enhanced, 6.1 nCPM)
- CRYZL1: (cell type enriched, 71.2 nCPM)
- CSAG1: (cell type enhanced, 11.2 nCPM)
- CSAG3: (cell type enriched, 2.6 nCPM)
- CSNK1A1L: (cell type enriched, 30.0 nCPM)
- CSNK1D: (group enriched, 1358.7 nCPM)
- CSNK1G1: (cell type enhanced, 286.8 nCPM)
- CSNK1G2: (cell type enriched, 1151.3 nCPM)
- CSNK2A2: (cell type enriched, 404.8 nCPM)
- CSNK2A2IP: (cell type enriched, 414.9 nCPM)
- CSNK2B: (cell type enhanced, 720.3 nCPM)
- CST8: (cell type enriched, 260.4 nCPM)
- CSTF1: (cell type enhanced, 108.8 nCPM)
- CSTL1: (cell type enriched, 102.5 nCPM)
- CT45A1: (cell type enriched, 7.5 nCPM)
- CT45A10: (cell type enriched, 62.0 nCPM)
- CT45A3: (cell type enriched, 1.1 nCPM)
- CT45A5 (cancer/testis antigen family 45 member A5): (cell type enriched, 1.1 nCPM)
- CT47B1: (cell type enriched, 120.7 nCPM)
- CT47C1: (cell type enriched, 190.2 nCPM)
- CT55: (cell type enriched, 15.9 nCPM)
- CT83: (cell type enriched, 4893.7 nCPM)
- CTAG2: (cell type enriched, 88.6 nCPM)
- CTAGE9: (cell type enriched, 22.4 nCPM)
- CTCFL: (cell type enriched, 171.1 nCPM)
- CTDP1: (cell type enhanced, 83.8 nCPM)
- CTDSP2: (cell type enhanced, 255.0 nCPM)
- CTNNBL1: (cell type enhanced, 410.9 nCPM)
- CTSF: (cell type enhanced, 536.7 nCPM)
- CTXND2: (cell type enhanced, 11.8 nCPM)
- CUL1: (cell type enhanced, 949.8 nCPM)
- CUL2: (cell type enriched, 417.8 nCPM)
- CUL4B: (cell type enhanced, 307.3 nCPM)
- CUL9: (cell type enriched, 2360.0 nCPM)
- CWC15: (cell type enhanced, 922.7 nCPM)
- CWC27: (cell type enhanced, 412.0 nCPM)
- CXCL16: (cell type enriched, 6883.4 nCPM)
- CXCL9: (group enriched, 14.9 nCPM)
- CXorf49C: (cell type enriched, 18.5 nCPM)
- CXorf58 (chromosome X open reading frame 58): (cell type enriched, 42.4 nCPM)
- CXorf65: (cell type enriched, 2.0 nCPM)
- CXorf66 (chromosome X open reading frame 66): (cell type enriched, 135.4 nCPM)
- CXXC5: (cell type enhanced, 770.3 nCPM)
- CYB5D1: (cell type enhanced, 46.1 nCPM)
- CYB5D2: (cell type enhanced, 226.2 nCPM)
- CYB5R2: (cell type enriched, 1009.7 nCPM)
- CYB5R4 (cytochrome b5 reductase 4): (cell type enhanced, 652.3 nCPM)
- CYLC1: (cell type enriched, 2138.5 nCPM)
- CYLC2: (cell type enriched, 3728.0 nCPM)
- CYP2R1 (cytochrome P450 family 2 subfamily R member 1): (cell type enhanced, 216.7 nCPM)
- CYP51A1: (group enriched, 159.9 nCPM)
- CYSTM1: (cell type enhanced, 2584.8 nCPM)
- CYTH2: (cell type enhanced, 363.6 nCPM)
- CZIB: (cell type enhanced, 390.7 nCPM)
- DACT3: (cell type enhanced, 30.2 nCPM)
- DALRD3: (cell type enhanced, 452.2 nCPM)
- DAW1: (group enriched, 388.1 nCPM)
- DAZ1: (cell type enhanced, 2.2 nCPM)
- DAZL (deleted in azoospermia like): (cell type enriched, 306.7 nCPM)
- DBF4: (cell type enriched, 1165.2 nCPM)
- DBF4B: (cell type enhanced, 90.9 nCPM)
- DBX2: (group enriched, 12.3 nCPM)
- DCAF1: (cell type enriched, 540.3 nCPM)
- DCAF10: (cell type enhanced, 571.1 nCPM)
- DCAF12L1: (cell type enriched, 71.6 nCPM)
- DCAF4L1: (cell type enriched, 179.0 nCPM)
- DCAF4L2: (group enriched, 81.2 nCPM)
- DCAF6: (cell type enhanced, 1105.7 nCPM)
- DCAF8L1: (cell type enriched, 11.0 nCPM)
- DCDC2C: (group enriched, 331.2 nCPM)
- DCLK3: (group enriched, 60.6 nCPM)
- DCP1B: (cell type enhanced, 44.2 nCPM)
- DCST1: (group enriched, 50.8 nCPM)
- DCST2: (cell type enhanced, 59.9 nCPM)
- DCUN1D1: (cell type enriched, 24837.1 nCPM)
- DDA1: (cell type enhanced, 473.3 nCPM)
- DDHD1: (cell type enhanced, 358.4 nCPM)
- DDI1 (DDI proteasomal shuttling factor 1): (cell type enriched, 1504.0 nCPM)
- DDIAS: (cell type enhanced, 30.9 nCPM)
- DDX20: (cell type enriched, 1199.6 nCPM)
- DDX25 (DEAD-box helicase 25): (group enriched, 626.8 nCPM)
- DDX39A: (cell type enhanced, 529.6 nCPM)
- DDX3X: (cell type enhanced, 1604.6 nCPM)
- DDX3Y: (cell type enhanced, 1005.1 nCPM)
- DDX4: (cell type enriched, 700.2 nCPM)
- DDX43: (group enriched, 80.6 nCPM)
- DDX49: (cell type enhanced, 184.1 nCPM)
- DDX52: (cell type enhanced, 195.2 nCPM)
- DDX53: (cell type enriched, 60.5 nCPM)
- DDX55 (DEAD-box helicase 55): (cell type enhanced, 107.9 nCPM)
- DEF6: (cell type enhanced, 252.5 nCPM)
- DEFB123 (defensin beta 123): (group enriched, 59.7 nCPM)
- DEFB134 (defensin beta 134): (group enriched, 4.8 nCPM)
- DEMA1: (cell type enhanced, 19.6 nCPM)
- DENND6B: (cell type enhanced, 129.3 nCPM)
- DEPDC1: (cell type enhanced, 115.6 nCPM)
- DEPDC7: (cell type enhanced, 179.7 nCPM)
- DERL2: (cell type enhanced, 305.6 nCPM)
- DESI1: (cell type enhanced, 935.5 nCPM)
- DESI2 (desumoylating isopeptidase 2): (cell type enhanced, 294.5 nCPM)
- DEUP1: (cell type enhanced, 337.8 nCPM)
- DGAT2: (group enriched, 355.5 nCPM)
- DGCR6: (cell type enriched, 9.5 nCPM)
- DGCR6L: (cell type enriched, 5042.6 nCPM)
- DGCR8: (cell type enhanced, 101.3 nCPM)
- DHRS1: (cell type enhanced, 22.5 nCPM)
- DHRS12: (cell type enhanced, 57.5 nCPM)
- DHRS4L2: (cell type enhanced, 17.2 nCPM)
- DHRS7C: (group enriched, 27.7 nCPM)
- DHX16: (cell type enhanced, 131.6 nCPM)
- DHX30: (cell type enhanced, 229.6 nCPM)
- DHX34: (group enriched, 106.8 nCPM)
- DHX36: (cell type enhanced, 582.9 nCPM)
- DHX57: (cell type enriched, 625.1 nCPM)
- DHX58: (cell type enhanced, 44.5 nCPM)
- DIAPH3 (diaphanous related formin 3): (cell type enhanced, 534.8 nCPM)
- DIS3: (cell type enhanced, 222.5 nCPM)
- DISP3: (group enriched, 91.2 nCPM)
- DKKL1: (cell type enriched, 3112.0 nCPM)
- DLGAP3: (cell type enhanced, 30.8 nCPM)
- DLL3: (group enriched, 46.4 nCPM)
- DLX2: (cell type enhanced, 7.1 nCPM)
- DLX6: (cell type enhanced, 30.4 nCPM)
- DMAC2L: (cell type enhanced, 312.4 nCPM)
- DMBX1: (cell type enhanced, 4.6 nCPM)
- DMC1: (cell type enriched, 269.5 nCPM)
- DMP1: (cell type enhanced, 1.7 nCPM)
- DMRT1: (group enriched, 331.1 nCPM)
- DMRT3 (doublesex and mab-3 related transcription factor 3): (cell type enhanced, 31.0 nCPM)
- DMRTA2: (cell type enhanced, 15.7 nCPM)
- DMRTB1: (cell type enriched, 221.2 nCPM)
- DMRTC1: (cell type enhanced, 4.6 nCPM)
- DMRTC2: (cell type enriched, 347.3 nCPM)
- DMWD: (cell type enhanced, 44.8 nCPM)
- DNAAF11: (cell type enhanced, 361.0 nCPM)
- DNAAF3: (group enriched, 51.5 nCPM)
- DNAAF6: (group enriched, 174.4 nCPM)
- DNAAF8: (group enriched, 241.7 nCPM)
- DNAH10: (group enriched, 109.9 nCPM)
- DNAH17: (cell type enhanced, 69.5 nCPM)
- DNAH8 (dynein axonemal heavy chain 8): (cell type enhanced, 85.4 nCPM)
- DNAI1: (cell type enhanced, 155.1 nCPM)
- DNAI2: (group enriched, 124.2 nCPM)
- DNAI3: (cell type enhanced, 148.8 nCPM)
- DNAI4: (group enriched, 302.8 nCPM)
- DNAI7: (group enriched, 373.3 nCPM)
- DNAJA3: (cell type enhanced, 43.1 nCPM)
- DNAJA4: (cell type enriched, 2211.9 nCPM)
- DNAJB12: (cell type enhanced, 347.2 nCPM)
- DNAJB13: (group enriched, 91.4 nCPM)
- DNAJB4: (cell type enriched, 113.6 nCPM)
- DNAJB7: (cell type enriched, 726.2 nCPM)
- DNAJB8: (cell type enriched, 6975.6 nCPM)
- DNAJC15: (cell type enhanced, 731.9 nCPM)
- DNAJC18 (DnaJ heat shock protein family (Hsp40) member C18): (cell type enriched, 1921.8 nCPM)
- DNAJC2: (cell type enhanced, 353.4 nCPM)
- DNAJC24: (cell type enriched, 356.3 nCPM)
- DNAJC28: (cell type enhanced, 3.2 nCPM)
- DNAJC30: (cell type enriched, 360.9 nCPM)
- DNAJC4: (cell type enriched, 6443.7 nCPM)
- DNAJC5: (cell type enhanced, 200.3 nCPM)
- DNAJC5B (DnaJ heat shock protein family (Hsp40) member C5 beta): (cell type enriched, 4363.1 nCPM)
- DNAJC5G: (group enriched, 184.1 nCPM)
- DNAL1: (group enriched, 521.6 nCPM)
- DNAL4: (cell type enriched, 246.4 nCPM)
- DNALI1: (group enriched, 1404.5 nCPM)
- DND1: (group enriched, 46.8 nCPM)
- DNPEP: (cell type enhanced, 716.2 nCPM)
- DOC2A: (group enriched, 407.6 nCPM)
- DORIP1: (cell type enriched, 179.1 nCPM)
- DPCD: (cell type enriched, 1610.2 nCPM)
- DPEP3: (cell type enriched, 428.2 nCPM)
- DPF1: (cell type enhanced, 48.2 nCPM)
- DPH2: (cell type enhanced, 38.9 nCPM)
- DPH7: (cell type enriched, 289.2 nCPM)
- DPP7: (cell type enriched, 1745.1 nCPM)
- DPPA2: (group enriched, 32.4 nCPM)
- DPRX (divergent-paired related homeobox): (cell type enhanced, 2.7 nCPM)
- DPY19L1: (cell type enhanced, 287.2 nCPM)
- DPYSL4: (cell type enhanced, 14.5 nCPM)
- DPYSL5: (group enriched, 254.0 nCPM)
- DR1: (cell type enhanced, 283.0 nCPM)
- DRAM1: (cell type enhanced, 268.6 nCPM)
- DRC1: (group enriched, 499.1 nCPM)
- DRC10: (cell type enhanced, 240.9 nCPM)
- DRC11L: (cell type enriched, 49.9 nCPM)
- DRC2: (cell type enhanced, 291.5 nCPM)
- DRC4: (group enriched, 408.8 nCPM)
- DRC5: (cell type enriched, 534.6 nCPM)
- DRC7: (group enriched, 206.8 nCPM)
- DRC9 (dynein regulatory complex subunit 9): (cell type enhanced, 666.1 nCPM)
- DRD3: (group enriched, 70.7 nCPM)
- DRG1 (developmentally regulated GTP binding protein 1): (group enriched, 1074.6 nCPM)
- DRICH1: (cell type enriched, 1462.2 nCPM)
- DSE: (cell type enhanced, 523.0 nCPM)
- DSG4: (cell type enhanced, 3.2 nCPM)
- DSN1: (cell type enhanced, 147.5 nCPM)
- DTD2: (cell type enhanced, 7.7 nCPM)
- DTL: (cell type enhanced, 78.0 nCPM)
- DUS1L: (cell type enhanced, 227.7 nCPM)
- DUS2: (cell type enhanced, 68.8 nCPM)
- DUS3L: (cell type enhanced, 130.0 nCPM)
- DUS4L: (cell type enhanced, 5.6 nCPM)
- DUS4L-BCAP29: (cell type enhanced, 1.1 nCPM)
- DUSP13B (dual specificity phosphatase 13B): (group enriched, 441.8 nCPM)
- DUSP15: (cell type enriched, 1777.2 nCPM)
- DUSP18: (group enriched, 643.9 nCPM)
- DUSP19: (cell type enhanced, 32.2 nCPM)
- DUSP21: (cell type enriched, 518.9 nCPM)
- DUSP28: (cell type enhanced, 52.9 nCPM)
- DUSP3: (cell type enhanced, 287.5 nCPM)
- DUX4: (cell type enriched, 2.7 nCPM)
- DUXA: (cell type enhanced, 1.6 nCPM)
- DXO: (cell type enriched, 502.4 nCPM)
- DYDC1: (cell type enriched, 809.0 nCPM)
- DYDC2: (group enriched, 81.9 nCPM)
- DYNC2I1: (cell type enhanced, 888.4 nCPM)
- DYNC2I2: (cell type enhanced, 367.9 nCPM)
- DYNC2LI1: (cell type enhanced, 330.9 nCPM)
- DYNLL1 (dynein light chain LC8-type 1): (cell type enhanced, 6544.0 nCPM)
- DYNLL2 (dynein light chain LC8-type 2): (cell type enriched, 1191.9 nCPM)
- DYNLRB2: (group enriched, 2421.1 nCPM)
- DYNLT2: (cell type enriched, 316.8 nCPM)
- DYNLT2B: (group enriched, 347.0 nCPM)
- DYNLT3: (group enriched, 818.7 nCPM)
- DYRK1B: (cell type enhanced, 13.8 nCPM)
- DYRK3: (cell type enriched, 364.5 nCPM)
- DYRK4: (cell type enriched, 446.7 nCPM)
- DZIP1: (cell type enriched, 1213.7 nCPM)
- DZIP3: (cell type enhanced, 416.4 nCPM)
- E2F1: (cell type enhanced, 38.2 nCPM)
- E2F2: (cell type enriched, 32.5 nCPM)
- E2F4: (cell type enhanced, 143.3 nCPM)
- E2F7: (cell type enhanced, 112.0 nCPM)
- EAF1: (cell type enriched, 617.0 nCPM)
- EBLN1: (cell type enriched, 23.8 nCPM)
- ECRG4: (group enriched, 1213.9 nCPM)
- EDC3 (enhancer of mRNA decapping 3): (cell type enriched, 308.2 nCPM)
- EDRF1: (cell type enhanced, 256.9 nCPM)
- EEF1AKMT2: (cell type enriched, 35.1 nCPM)
- EEF1AKMT3 (EEF1A lysine methyltransferase 3): (group enriched, 23.1 nCPM)
- EEF1AKMT4: (cell type enhanced, 4.7 nCPM)
- EEF1AKMT4-ECE2: (cell type enriched, 51.6 nCPM)
- EEF1E1: (cell type enriched, 222.0 nCPM)
- EEF2K: (cell type enhanced, 96.2 nCPM)
- EEF2KMT: (cell type enriched, 492.1 nCPM)
- EFCAB10: (group enriched, 279.6 nCPM)
- EFCAB11: (cell type enriched, 486.1 nCPM)
- EFCAB12: (group enriched, 40.7 nCPM)
- EFCAB13: (cell type enhanced, 278.3 nCPM)
- EFCAB3: (cell type enriched, 139.2 nCPM)
- EFCAB5: (group enriched, 207.1 nCPM)
- EFCAB6: (cell type enhanced, 802.6 nCPM)
- EFCAB7: (cell type enhanced, 138.8 nCPM)
- EFCAB8: (cell type enhanced, 18.2 nCPM)
- EFCAB9: (cell type enriched, 93.2 nCPM)
- EFCC1: (cell type enhanced, 199.4 nCPM)
- EFHB: (group enriched, 96.5 nCPM)
- EGLN2: (cell type enhanced, 2.1 nCPM)
- EGR4: (cell type enhanced, 23.2 nCPM)
- EHD1: (group enriched, 3099.1 nCPM)
- EHMT2: (cell type enhanced, 31.0 nCPM)
- EIF1: (cell type enhanced, 10962.2 nCPM)
- EIF2B2: (cell type enhanced, 111.8 nCPM)
- EIF2B4: (group enriched, 419.7 nCPM)
- EIF2S3B: (cell type enhanced, 13.8 nCPM)
- EIF3F: (cell type enhanced, 1226.4 nCPM)
- EIF3G: (cell type enriched, 2427.0 nCPM)
- EIF4B: (cell type enhanced, 907.8 nCPM)
- EIF4E2: (cell type enhanced, 489.4 nCPM)
- EIF4ENIF1: (cell type enhanced, 156.1 nCPM)
- EIF4H: (cell type enriched, 4262.3 nCPM)
- EIF5: (cell type enhanced, 1162.6 nCPM)
- EIF5A2: (cell type enriched, 1292.1 nCPM)
- EIF5AL1: (cell type enhanced, 62.2 nCPM)
- ELAC1: (cell type enhanced, 2.7 nCPM)
- ELAVL2: (cell type enhanced, 269.9 nCPM)
- ELAVL4: (cell type enhanced, 346.0 nCPM)
- ELFN1: (cell type enhanced, 17.9 nCPM)
- ELL: (cell type enhanced, 396.1 nCPM)
- ELMO3: (cell type enhanced, 67.1 nCPM)
- ELOA2: (cell type enriched, 33.7 nCPM)
- ELOB: (cell type enriched, 12046.4 nCPM)
- ELOC: (cell type enhanced, 919.2 nCPM)
- ELOF1: (cell type enriched, 2533.2 nCPM)
- ELP5: (cell type enriched, 742.6 nCPM)
- EMC2 (ER membrane protein complex subunit 2): (cell type enhanced, 286.7 nCPM)
- EMC8: (cell type enhanced, 248.1 nCPM)
- EMC9: (cell type enriched, 212.0 nCPM)
- EME1: (cell type enhanced, 17.0 nCPM)
- ENDOG: (cell type enhanced, 232.1 nCPM)
- ENHO: (cell type enhanced, 26.6 nCPM)
- ENKUR: (group enriched, 104.3 nCPM)
- ENOX1: (cell type enhanced, 418.0 nCPM)
- ENSG00000196826: (cell type enhanced, 26.3 nCPM)
- ENSG00000239395: (cell type enhanced, 6.9 nCPM)
- ENSG00000241690: (cell type enriched, 33.8 nCPM)
- ENSG00000249967: (cell type enhanced, 31.3 nCPM)
- ENSG00000251012: (cell type enriched, 103.5 nCPM)
- ENSG00000255639: (cell type enhanced, 98.2 nCPM)
- ENSG00000256500: (cell type enriched, 6.1 nCPM)
- ENSG00000258674: (group enriched, 13.7 nCPM)
- ENSG00000259060: (cell type enhanced, 3.0 nCPM)
- ENSG00000260170: (cell type enhanced, 10.8 nCPM)
- ENSG00000260643: (cell type enriched, 6.5 nCPM)
- ENSG00000260861: (group enriched, 5.8 nCPM)
- ENSG00000261793: (cell type enhanced, 3.6 nCPM)
- ENSG00000266202: (cell type enhanced, 22.7 nCPM)
- ENSG00000267001: (cell type enhanced, 2.8 nCPM)
- ENSG00000267618: (cell type enhanced, 2.6 nCPM)
- ENSG00000267952: (cell type enhanced, 7.4 nCPM)
- ENSG00000268465: (cell type enhanced, 10.0 nCPM)
- ENSG00000271254: (cell type enriched, 192.5 nCPM)
- ENSG00000272980: (cell type enhanced, 39.2 nCPM)
- ENSG00000273217: (cell type enhanced, 7.5 nCPM)
- ENSG00000273554: (cell type enriched, 6.6 nCPM)
- ENSG00000274944: (cell type enhanced, 7.9 nCPM)
- ENSG00000281613: (group enriched, 4.3 nCPM)
- ENSG00000282218: (cell type enhanced, 70.2 nCPM)
- ENSG00000283765: (group enriched, 4.1 nCPM)
- ENSG00000284512: (cell type enhanced, 27.7 nCPM)
- ENSG00000285283: (group enriched, 92.2 nCPM)
- ENSG00000285471: (cell type enhanced, 24.2 nCPM)
- ENSG00000285585: (cell type enhanced, 10.6 nCPM)
- ENSG00000285749: (cell type enriched, 670.4 nCPM)
- ENSG00000285953: (group enriched, 22.6 nCPM)
- ENSG00000285982: (group enriched, 684.2 nCPM)
- ENSG00000286015: (cell type enhanced, 12.9 nCPM)
- ENSG00000286022: (group enriched, 10.9 nCPM)
- ENSG00000287856: (group enriched, 258.1 nCPM)
- ENSG00000289722: (cell type enriched, 2.1 nCPM)
- ENSG00000290217: (cell type enriched, 77.2 nCPM)
- ENSG00000290317: (cell type enriched, 2.4 nCPM)
- ENTHD1: (cell type enhanced, 125.1 nCPM)
- EPHA1: (cell type enhanced, 4.7 nCPM)
- EPHA10: (group enriched, 327.3 nCPM)
- EPHA6: (group enriched, 481.9 nCPM)
- EPHA8: (cell type enhanced, 18.7 nCPM)
- EPHB2: (cell type enhanced, 366.1 nCPM)
- EPN1: (cell type enhanced, 315.0 nCPM)
- EPS8L3 (EPS8 signaling adaptor L3): (cell type enhanced, 265.3 nCPM)
- EPYC: (cell type enhanced, 1.1 nCPM)
- EQTN: (cell type enriched, 757.8 nCPM)
- ERAS (ES cell expressed Ras): (cell type enhanced, 2.8 nCPM)
- ERCC4: (cell type enriched, 264.6 nCPM)
- ERFE (erythroferrone): (group enriched, 67.9 nCPM)
- ERG28 (ergosterol biosynthesis 28 homolog): (cell type enhanced, 347.9 nCPM)
- ERGIC2: (cell type enhanced, 393.0 nCPM)
- ERGIC3: (cell type enhanced, 940.6 nCPM)
- ERI3 (ERI1 exoribonuclease family member 3): (cell type enriched, 1634.4 nCPM)
- ERICH2: (cell type enriched, 2878.1 nCPM)
- ERICH3: (group enriched, 532.9 nCPM)
- ERICH6: (cell type enriched, 142.0 nCPM)
- ERICH6B: (cell type enhanced, 52.2 nCPM)
- ERLN: (cell type enriched, 1695.6 nCPM)
- ERMARD: (cell type enhanced, 65.0 nCPM)
- ESCO2: (cell type enhanced, 127.1 nCPM)
- ESPN: (cell type enhanced, 849.6 nCPM)
- ESRP2: (cell type enhanced, 141.9 nCPM)
- ESS2: (cell type enriched, 3408.1 nCPM)
- ESX1: (cell type enriched, 155.7 nCPM)
- ETDA: (cell type enriched, 53.2 nCPM)
- ETDB (embryonic testis differentiation homolog B): (cell type enriched, 16.7 nCPM)
- ETFRF1: (cell type enhanced, 714.0 nCPM)
- ETNK2: (cell type enriched, 2339.1 nCPM)
- ETV2: (cell type enriched, 830.1 nCPM)
- ETV7: (cell type enhanced, 62.8 nCPM)
- EVI5L: (cell type enhanced, 102.1 nCPM)
- EVX1: (cell type enriched, 109.8 nCPM)
- EVX2: (cell type enriched, 14.1 nCPM)
- EXD1: (cell type enriched, 58.0 nCPM)
- EXD2 (exonuclease 3'-5' domain containing 2): (cell type enhanced, 79.7 nCPM)
- EXO1: (cell type enhanced, 24.6 nCPM)
- EXOC1L (exocyst complex component 1 like): (cell type enhanced, 11.6 nCPM)
- EXOSC3: (cell type enhanced, 40.4 nCPM)
- EXOSC8: (cell type enhanced, 265.1 nCPM)
- EXOSC9: (cell type enhanced, 313.4 nCPM)
- FAABTP: (cell type enhanced, 130.2 nCPM)
- FAAH: (cell type enhanced, 222.4 nCPM)
- FAAP20: (cell type enhanced, 617.3 nCPM)
- FAAP24: (cell type enhanced, 42.2 nCPM)
- FABP12: (group enriched, 207.1 nCPM)
- FAHD1: (cell type enhanced, 117.4 nCPM)
- FAHD2B: (group enriched, 302.7 nCPM)
- FAIM2: (group enriched, 189.5 nCPM)
- FAM114A2: (cell type enhanced, 106.1 nCPM)
- FAM120B: (cell type enriched, 2298.9 nCPM)
- FAM131B: (cell type enhanced, 6.9 nCPM)
- FAM135B: (cell type enhanced, 517.9 nCPM)
- FAM153A: (cell type enhanced, 133.1 nCPM)
- FAM161A: (cell type enhanced, 474.9 nCPM)
- FAM161B: (cell type enriched, 195.4 nCPM)
- FAM163B: (group enriched, 50.6 nCPM)
- FAM170A (family with sequence similarity 170 member A): (cell type enriched, 96.4 nCPM)
- FAM170B: (cell type enriched, 117.5 nCPM)
- FAM174C: (cell type enhanced, 574.4 nCPM)
- FAM178B: (cell type enhanced, 75.0 nCPM)
- FAM186A: (cell type enriched, 602.3 nCPM)
- FAM186B: (group enriched, 148.9 nCPM)
- FAM187B: (cell type enriched, 3917.3 nCPM)
- FAM194C: (cell type enhanced, 64.6 nCPM)
- FAM209A: (cell type enriched, 2793.0 nCPM)
- FAM209B: (cell type enriched, 2103.6 nCPM)
- FAM20A: (cell type enhanced, 311.4 nCPM)
- FAM216A: (cell type enriched, 286.5 nCPM)
- FAM217A: (group enriched, 703.6 nCPM)
- FAM221B: (cell type enriched, 242.9 nCPM)
- FAM222A: (cell type enhanced, 171.5 nCPM)
- FAM227A: (cell type enhanced, 144.3 nCPM)
- FAM228A: (group enriched, 249.2 nCPM)
- FAM229A: (cell type enriched, 5145.6 nCPM)
- FAM229B: (cell type enriched, 10748.3 nCPM)
- FAM234B: (cell type enhanced, 102.6 nCPM)
- FAM236A: (group enriched, 15.4 nCPM)
- FAM237A: (group enriched, 8.3 nCPM)
- FAM240B (family with sequence similarity 240 member B): (group enriched, 3.2 nCPM)
- FAM240C: (cell type enhanced, 8.4 nCPM)
- FAM241B: (cell type enhanced, 117.8 nCPM)
- FAM24A: (cell type enriched, 383.3 nCPM)
- FAM24B: (cell type enhanced, 26.9 nCPM)
- FAM25G: (cell type enhanced, 5.1 nCPM)
- FAM47A: (cell type enriched, 9.8 nCPM)
- FAM47B (family with sequence similarity 47 member B): (cell type enriched, 49.4 nCPM)
- FAM47C: (cell type enriched, 8.8 nCPM)
- FAM47E: (cell type enhanced, 15.4 nCPM)
- FAM53A: (cell type enhanced, 30.9 nCPM)
- FAM53B: (group enriched, 15.0 nCPM)
- FAM53C: (group enriched, 876.6 nCPM)
- FAM76A (family with sequence similarity 76 member A): (cell type enhanced, 168.2 nCPM)
- FAM76B: (cell type enriched, 665.4 nCPM)
- FAM78A: (cell type enhanced, 185.1 nCPM)
- FAM81B: (cell type enriched, 2644.1 nCPM)
- FAM8A1: (group enriched, 911.1 nCPM)
- FAM90A1: (cell type enhanced, 13.9 nCPM)
- FAM90A27P: (cell type enriched, 1.5 nCPM)
- FAM9A: (cell type enriched, 70.6 nCPM)
- FAM9B: (cell type enhanced, 167.5 nCPM)
- FAM9C: (cell type enriched, 125.8 nCPM)
- FANCA: (cell type enhanced, 143.1 nCPM)
- FANCD2: (cell type enhanced, 103.7 nCPM)
- FANCD2OS: (cell type enriched, 1078.7 nCPM)
- FANCF: (cell type enriched, 173.2 nCPM)
- FANCG: (cell type enhanced, 13.2 nCPM)
- FANCI: (group enriched, 179.0 nCPM)
- FANCM: (cell type enriched, 345.5 nCPM)
- FANK1: (cell type enhanced, 815.4 nCPM)
- FATE1: (group enriched, 96.6 nCPM)
- FBF1 (Fas binding factor 1): (cell type enhanced, 52.0 nCPM)
- FBL (fibrillarin rRNA 2'-O-methyltransferase): (cell type enhanced, 855.2 nCPM)
- FBRS: (cell type enhanced, 191.8 nCPM)
- FBXL13: (cell type enhanced, 747.8 nCPM)
- FBXL14 (F-box and leucine rich repeat protein 14): (cell type enhanced, 129.9 nCPM)
- FBXO10: (cell type enhanced, 42.2 nCPM)
- FBXO15: (group enriched, 71.0 nCPM)
- FBXO24: (cell type enriched, 907.1 nCPM)
- FBXO25: (cell type enriched, 1195.1 nCPM)
- FBXO31: (cell type enhanced, 285.1 nCPM)
- FBXO36: (cell type enhanced, 176.8 nCPM)
- FBXO39: (cell type enriched, 726.6 nCPM)
- FBXO43: (cell type enhanced, 41.1 nCPM)
- FBXO47: (cell type enriched, 131.4 nCPM)
- FBXO6: (cell type enriched, 189.5 nCPM)
- FBXO7: (cell type enhanced, 1098.3 nCPM)
- FBXW10: (cell type enriched, 62.8 nCPM)
- FBXW10B: (group enriched, 20.4 nCPM)
- FBXW2: (group enriched, 304.5 nCPM)
- FBXW5: (cell type enriched, 3413.1 nCPM)
- FCGR1A: (cell type enhanced, 88.1 nCPM)
- FCRL3: (cell type enhanced, 15.5 nCPM)
- FCRL5: (cell type enhanced, 62.1 nCPM)
- FDFT1 (farnesyl-diphosphate farnesyltransferase 1): (cell type enhanced, 236.1 nCPM)
- FEM1B: (cell type enriched, 899.5 nCPM)
- FEN1: (cell type enhanced, 3.8 nCPM)
- FER1L5: (cell type enhanced, 102.6 nCPM)
- FEZF1: (cell type enhanced, 20.1 nCPM)
- FGD3: (cell type enhanced, 227.5 nCPM)
- FGF23: (group enriched, 6.5 nCPM)
- FGF4: (cell type enriched, 2.6 nCPM)
- FGF5: (group enriched, 18.5 nCPM)
- FH: (cell type enhanced, 207.8 nCPM)
- FHAD1: (group enriched, 616.3 nCPM)
- FHL1: (cell type enhanced, 1746.7 nCPM)
- FHL5: (cell type enriched, 1946.7 nCPM)
- FIBCD1: (cell type enhanced, 66.0 nCPM)
- FIBP: (cell type enriched, 1043.9 nCPM)
- FICD: (cell type enhanced, 87.7 nCPM)
- FIGNL1: (cell type enhanced, 42.7 nCPM)
- FIGNL2: (cell type enhanced, 19.3 nCPM)
- FILIP1L: (cell type enhanced, 2461.5 nCPM)
- FIMP1: (cell type enriched, 132.1 nCPM)
- FIP1L1: (cell type enhanced, 118.1 nCPM)
- FIS1: (cell type enhanced, 1219.0 nCPM)
- FKBP3: (cell type enhanced, 621.5 nCPM)
- FKBP6: (group enriched, 126.1 nCPM)
- FKBP7: (cell type enhanced, 259.3 nCPM)
- FKBP8: (cell type enhanced, 2216.9 nCPM)
- FLACC1: (cell type enhanced, 124.3 nCPM)
